RP11-469A15.2
Homo sapiens, miEAA, NPInter mature

microRNAs (5):
hsa-miR-362-5p, hsa-miR-374c-5p, hsa-miR-376c-3p, hsa-miR-382-5p, hsa-miR-500b-5p
